Organism: Homo sapiens
Source: SignatureDB (Staudt laboratory)

Genes (264):
- ABCB6
- ABCC13
- ABCG2
- ACHE
- ACP1
- ACSL6
- ADIPOR1
- AKAP8L
- AKIRIN2
- ALAD
- ALAS2
- ANK1
- ANKLE1
- AQP1
- ARF4
- ARG1
- ARHGAP39
- ARHGAP42
- ARHGEF12
- ARL4A
- ART4
- ASAP3
- ASCC2
- ATG4A
- ATP1B2
- BAG1
- BCL2L1
- BMP2K
- BNIP3L
- BPGM
- BSDC1
- BSG
- HECTD4
- RGCC
- CIMAP2
- FAXDC2
- CAT
- CCNF
- CCRL2
- CCS
- CDC27
- CDC34
- CDH11
- FBXW10B
- CKM
- CLCN3
- CLDN20
- CLIC2
- CMAS
- CROCCP2
- YBX3
- CTSL
- CYB5R3
- DAB2IP
- ACKR1
- DCAF11
- DCAF12
- DNAJB2
- DPM2
- E2F2
- E2F4
- EFNB1
- EHD2
- EIF2AK1
- EIF5
- ELL2
- ELMO3
- EML6
- ENDOD1
- ENSA
- EPB41
- EPB42
- DMTN
- EPN2
- EPOR
- ERMAP
- VCF1
- RIPOR3
- FBXO7
- FBXO9
- FECH
- FKBP1B
- FKBP8
- FOXC2
- FOXO3
- FRMD4A
- GAB1
- GABARAPL2
- GADD45A
- GADD45G
- GATA5
- GCLC
- GDAP1L1
- GHRHR
- GLUL
- GMPR
- ADGRV1
- GTPBP2
- GUK1
- GYPA
- GYPB
- GYPC
- GYPE
- H1-0
- HAPLN2
- HBE1
- HBEGF
- HBZ
- HCCS
- HCRTR2
- HEMGN
- HEPACAM2
- HERC2P2
- HEXIM1
- H4C3
- HMBS
- HTRA2
- ISCA1
- ITGB1BP2
- ITSN1
- JAZF1
- KAT2B
- KIAA0232
- ATOSB
- KLF3
- KRT83
- LGI3
- LIG3
- LLGL1
- LOC283483
- MAP2K3
- MARCHF3
- MARCHF8
- MARK3
- MAZ
- MFN2
- MGST3
- MICAL2
- MKRN1
- MPDU1
- MPP1
- MRC2
- MST1
- MXD3
- MXI1
- MYT1
- NCS1
- NDEL1
- NFE2
- NFIX
- NKX2-5
- NLRP4
- NLRP5
- NPRL3
- NRF1
- NUDT4
- OBSCN
- OPA1
- OSBP2
- PAWR
- PBX1
- PDE12
- PDZK1IP1
- PGM2L1
- PHLPP2
- PIAS3
- PIM1
- PITHD1
- PLEK2
- PLXNA2
- PNP
- POC1B-GALNT4
- PPME1
- PPOX
- PRDX2
- PSMD4
- PTPRF
- RAB15
- RAB2B
- RAB6B
- RAD21
- RAD23A
- RANBP10
- RAPGEF2
- RBM38
- RBX1
- RFPL2
- RHAG
- RHCE
- RHD
- RIOK3
- RNF10
- RNF11
- RNF123
- RNF14
- RPIA
- RSAD2
- RUNDC3A
- SAMD1
- SARDH
- SEC14L1
- SELENBP1
- SLC14A1
- SLC22A4
- SLC25A37
- SLC25A39
- SLC25A47
- SLC2A1
- SLC30A1
- SLC37A4
- SLC4A1
- SLC5A9
- SLC6A8
- SLC6A9
- SLC7A5
- SMOX
- SNCA
- SOX6
- SPTA1
- SRSF8
- STEAP3
- STK11
- STOM
- STRADB
- TAL1
- TBC1D22B
- TERF2IP
- TESC
- TFDP1
- TFDP2
- TGM2
- TLN2
- TMC1
- TMCC2
- EMC3
- TMEM234
- TMEM86B
- TMOD1
- TNFRSF9
- TNS1
- TOP1
- TRAK2
- TRIM10
- TRIM58
- TSPAN5
- TSPO2
- TUBB
- TUBB1
- TUBB2A
- UBE2H
- UBE2O
- UROD
- USH1C
- USP15
- USP7
- NSD2
- WIPI1
- XG
- XPO7
- YIPF6
- ZER1
- ZFYVE21
- ZNF23
- ZNF416

Gene list: ERYTHROID PRECURSOR GNF
